Mus spicilegus: curated Gene Ontology annotations
Source: UniProt-GOA
Evidence codes: ISS sequence or structural similarity

E-box binding (molecular function, GO:0070888)
- Ahr (Aryl hydrocarbon receptor): enables, ISS

adenine phosphoribosyltransferase activity (molecular function, GO:0003999)
- Aprt (Adenine phosphoribosyltransferase): enables, ISS

double-stranded RNA binding (molecular function, GO:0003725)
- Oas1b (2'-5'-oligoadenylate synthetase 1 domain-containing protein): enables, ISS

galactosylgalactosylglucosylceramide beta-D-acetylgalactosaminyltransferase activity (molecular function, GO:0047273)
- B3galnt1 (UDP-GalNAc:beta-1,3-N-acetylgalactosaminyltransferase 1): enables, ISS

nuclear receptor activity (molecular function, GO:0004879)
- Ahr: contributes to, ISS; enables, ISS

protein heterodimerization activity (molecular function, GO:0046982)
- Ahr: enables, ISS

protein homodimerization activity (molecular function, GO:0042803)
- Ahr: enables, ISS

sequence-specific double-stranded DNA binding (molecular function, GO:1990837)
- Ahr: enables, ISS

Golgi membrane (cellular component, GO:0000139)
- B3galnt1: located in, ISS

cytoplasm (cellular component, GO:0005737)
- Ahr: located in, ISS
- Sry (Sex-determining region Y protein): located in, ISS

nuclear aryl hydrocarbon receptor complex (cellular component, GO:0034753)
- Ahr: is active in, ISS

nuclear speck (cellular component, GO:0016607)
- Sry: located in, ISS

nucleus (cellular component, GO:0005634)
- Ahr: located in, ISS; is active in, ISS
- Sry: located in, ISS

proteasome core complex, beta-subunit complex (cellular component, GO:0019774)
- Psmb9 (Proteasome subunit beta type-9): part of, ISS

spermatoproteasome complex (cellular component, GO:1990111)
- Psmb9: part of, ISS

cellular response to 3-methylcholanthrene (biological process, GO:1904682)
- Ahr: involved in, ISS

circadian regulation of gene expression (biological process, GO:0032922)
- Ahr: involved in, ISS

negative regulation of DNA-templated transcription (biological process, GO:0045892)
- Ahr: involved in, ISS

negative regulation of T cell mediated immune response to tumor cell (biological process, GO:0002841)
- Ahr: involved in, ISS

positive regulation of DNA-templated transcription (biological process, GO:0045893)
- Ahr: involved in, ISS

positive regulation of gene expression (biological process, GO:0010628)
- Sry: involved in, ISS

positive regulation of transcription by RNA polymerase II (biological process, GO:0045944)
- Ahr: involved in, ISS

regulation of DNA-templated transcription (biological process, GO:0006355)
- Ahr: involved in, ISS

regulation of adaptive immune response (biological process, GO:0002819)
- Ahr: involved in, ISS

response to xenobiotic stimulus (biological process, GO:0009410)
- Ahr: involved in, ISS

transcription by RNA polymerase II (biological process, GO:0006366)
- Ahr: involved in, ISS
